# PASK

Organism: Homo sapiens
Source: Harmonizome dataset Pathway Commons Protein-Protein Interactions
Set type: interacting protein
Association: protein-protein associations from low-throughput or high-throughput protein-protein interaction data
Measurement: association by data aggregation

PAS domain containing serine/threonine kinase. This gene encodes a member of the serine/threonine kinase family that contains two PAS domains. Expression of this gene is regulated by glucose, and the encoded protein plays a role in the regulation of insulin gene expression. Downregulation of this gene may play a role in type 2 diabetes. Alternatively spliced transcript variants encoding multiple isoforms have been observed for this gene. [provided by RefSeq, Nov 2011] (NCBI Entrez Gene Database, 23178)

Genes (113):
PSMB1 LMNB1 GTF3C2 VPS33A NOL9 GYG1 PRR14L PIAS1 IL2RA TRPS1 MAPT RUBCN CNOT12 KCNH2 WDR5 FAM120A HSPB1 LMNA LAS1L FAM222B CNOT11 SHANK2 CREB1 BACH1 EMILIN3
NUP160 NFATC4 CLPB RAB11FIP1 IQGAP2 PKIA RANBP2 TLE3 BECN1 CNOT2 MKI67 CDC42EP1 PRPF6 UBAP2L STK16 CEP97 NOM1 PDX1 FXN SMAD4 VPS18 KIF5B ELP1 FGA MET
GYS1 EIF3G AGO2 PTPRA ZNF574 CCP110 RUBCNL VTN FBL RECQL4 WDR6 ZBTB21 BRCC3 TAF6L EIF4ENIF1 ZNF638 ACSL4 PKM PHKB RANGAP1 UBC PPP2R2D FAM222A OBI1 MAP7
NCF1 TRMT2A CALM1 EDARADD RAB4A NLK HSP90AB1 ZNF628 PFKFB1 PIK3C3 HSP90AA1 PIK3R4 KPNB1 AGO1 TOP2B RPS6 ZBTB24 SPTLC1 RAD50 EEF1A1 WDCP CEP78 SKI OBSL1 IQGAP3
TGFBRAP1 SENP5 AP1G1 RGPD4 BAG6 UVRAG KRT8 HJURP HECTD1 CNOT3 ZNF768 THAP12 DFFA

Link: http://www.ncbi.nlm.nih.gov/gene/23178
